DNA exonuclease activity
Canis lupus familiaris, Gene Ontology annotations

Catalysis of the sequential cleavage of mononucleotides from a free 5' or 3' terminus of a DNA molecule.

Identifier: GO:0004529
Parent terms: is a exonuclease activity; is a DNA nuclease activity
Child terms with annotated genes: DNA exonuclease activity, producing 5'-phosphomonoesters (26)
Aspect: molecular function
Evidence codes: IEA electronic annotation

Genes annotated directly (1):
- TREX1 (three prime repair exonuclease 1): enables, IEA

Further genes annotated to more specific terms (25):
PLD3, MEIOB, POLE, POLG, A0A8I3MAN9, DCLRE1B, EXO1, NME1, DCLRE1A, MRE11, APEX2, RAD9A, NME7, PLD4, EXO5, DCLRE1C, TATDN3, APEX1, MGME1, ISG20, TATDN1, EXD2, A0A8I3MZF9, REXO2, NME5
